Organism: Rattus norvegicus
Source: SMPDB, Enrichment Map gene sets
Note: members projected from human orthologs

Genes (11):
Taldo1 Fbp2 Pfkm Rbks Gpi Tktl1 H6pd Prpsap1 Rpia Rpe Aldob

Pathway: Ribose-5-phosphate Isomerase Deficiency
Identifier: SMP0120584
